Gene set: acquired immunodeficiency syndrome
Species: Homo sapiens
Database: Harmonizome dataset GAD Gene-Disease Associations
Description: A Human immunodeficiency virus infectious disease that results_in reduction in the numbers of CD4-bearing helper T cells below 200 per µL of blood or 14% of all lymphocytes thereby rendering the subject highly vulnerable to life-threatening infections and cancers, has_material_basis_in Human immunodeficiency virus 1 or has_material_basis_in Human immunodeficiency virus 2, which are transmitted_by sexual contact, transmitted_by transfer of blood, semen, vaginal fluid, pre-ejaculate, or breast milk, transmitted_by congenital method, and transmitted_by contaminated needles. Opportunistic infections are common in people with AIDS. (Human Disease Ontology, DOID_635)
Set type: disease
Association: gene-disease associations curated from genetic association studies
Measurement: genetic association by data aggregation from genome-wide association and other genetic association studies

Genes (19):
CCR2, CCR5, CX3CR1, CXCL12, CXCR6, DGKI, DOC2B, HCP5, IL1A, IL1B, IL1R1, IL1RN, IL4, NBPF15, PARD3B, POLR1H, RXRG, SOX5, TGFBRAP1
